Compound: TCMDC-123579
Species: Homo sapiens
Database: DGIdb

Targets (6):
- EHMT2 (euchromatic histone lysine methyltransferase 2): DTC
- FEN1 (flap structure-specific endonuclease 1): DTC
- GMNN (geminin DNA replication inhibitor): DTC
- HSD17B10 (hydroxysteroid 17-beta dehydrogenase 10): DTC
- IDH1 (isocitrate dehydrogenase (NADP(+)) 1): DTC
- POLB (DNA polymerase beta): DTC
